Set: KNS60
Species: Homo sapiens
Database: Harmonizome dataset DepMap CRISPR Gene Dependency
Description: cell line derived from central_nervous_system (Cancer Cell Line Encyclopedia)
Link: https://depmap.org/portal/cell_line/ACH-000445
Set type: cell line
Association: gene-cell line associations by sensitivity of cell line to gene knockdown
Measurement: relative cell proliferation

Genes (532):
MYO9A, CACUL1, C5orf63, MAPRE3, GIMAP1, TENT4A, MAGIX, GCM2, TOM1, CERS4, OSTM1, TMEM176A, FUT6, AXL, SLC5A4, ZSCAN32, PNPLA5, BET1L, TEX9, SYTL2, C1QTNF7, HEBP2, TEX101, SLC4A9, GAL3ST1,
PARP4, LOXL4, LONRF3, AKAP14, UNKL, GM2A, SACS, TNRC6B, ZNF613, HECA, SP5, SLC16A10, SLC2A4, PRODH2, PLPPR4, SHISAL2B, KIF1B, MOB3C, KIF21B, ZNF513, SPTAN1, ODF4, TBCCD1, WNT11, TTYH2,
SDK1, CXCL9, INPP5A, SLC13A2, GLO1, EPB41L4B, POGLUT2, PRSS35, C10orf120, NTMT1, PLCB2, GPR157, HSD11B1L, MMAA, ECRG4, COBL, TNRC18, EXOC3L1, PAPSS1, GLCE, TRPC3, FGD2, CCL1, KIFC1, CHUK,
SLC22A16, OR52K1, DCLK2, KRTAP5-6, HBZ, CTRL, INAVA, DDR1, CHLSN, KRT85, RTL5, PDE8B, SSX7, SLC25A43, KIF15, HTR6, TIRAP, SLC10A7, WFDC5, VIM, RBM3, TUBA8, ZNF596, WFDC8, TNFAIP8,
FAM167B, OR2Y1, YDJC, OR6S1, SYNGR1, CASP10, OR4C3, TLR1, FNDC8, IKBKB, RNF130, PCLAF, SNX22, FAHD1, ASTN2, TENT5C, PHYH, IFNA7, KMT2E, GDF5, NAXD, TRAM2, OR4C11, MAP1A, TNFRSF13B,
HLF, FRS2, CATSPER3, TMEM71, NEK8, TCF15, GNA15, ACAA1, RASL10A, ASB15, RNF41, PHF24, ZNF140, FAM89B, TRIO, CABYR, OTOS, SNX30, SCPEP1, ZNF200, ART3, KRT15, HID1, KRT80, B3GALT6,
ATP6V0E2, LRRC8B, AADAC, GLOD4, CCDC149, ADGRV1, OR6M1, C15orf61, MRO, LMNB1, WDR38, ZNF770, ALG5, GLS2, NPDC1, CTIF, HAS3, MOXD1, DLGAP4, TIPE1, RITA1, TMEM18, DRG2, PTPN1, SMARCD3,
TNXB, IQCE, IL1RN, ZC3HC1, CSRNP3, VSX1, MYBPC2, PDE6B, RILPL2, PTGES2, CELF5, C1QL4, NONO, IGFBP6, ITGAX, GLIS3, ANKRD44, SYAP1, PCDHB2, ATF3, ATP2A3, PODXL, CPXM1, C6orf120, PHOSPHO1,
ITK, ARHGAP4, DAGLB, DCANP1, C1QC, BSDC1, ZDHHC4, ZNRD2, ZNF891, SLC27A6, APTX, CHST9, MYF6, WDFY2, TMA7, TMEM94, FGFR1, HS2ST1, NR1I2, TIGD3, CORO6, SLC16A13, GH2, OR5L2, ITGB3,
ATF7, C1QTNF1, DES, ACSS2, HPSE2, NAGA, PPIL3, ACAD11, ASB18, SLC68A1, ANKRD13B, ZNF18, POU5F1, MUC16, PIGP, SPATA22, EBPL, EXTL3, FLRT1, SULT1A2, FRMD8, SRPK3, SLC2A13, DNM1, ZSWIM4,
TM7SF2, KRTCAP2, ZCCHC10, S100Z, OR52J3, GAN, ALG8, PIGY, TRPV4, C2orf80, PRR18, MAN1B1, PRKCSH, KNDC1, ATP6V0A2, ASNSD1, TNK2, ALX3, TMEM82, UPP1, PITX3, CLPTM1, PFDN4, GGCX, OXGR1,
SENP2, BBLN, SUPT3H, AKAP11, CTF1, ANG, JPH4, DOC2A, AGO4, LINGO4, OR52B6, STON1, TNFSF13B, P2RY13, FAAH, ANP32D, TEX19, TANGO2, ALS2CL, CPT2, SEMG1, SIX6, RIMS4, LRRC3, ABCG2,
MS4A3, LGALS7, ASAP3, EIF3K, DIDO1, MYO1C, TMEM270, DMRTB1, CGRRF1, ARHGAP9, TMEM147, DSE, WNT3A, MSN, GLUD1, DPP8, SOS2, TCAIM, FKBP1B, TAC4, RNF216, OVGP1, C1orf115, ATG2A, SLC4A1AP,
IL18RAP, ABCB4, DEFB131A, ZP4, ICOSLG, KHDC3L, KCNE1, RC3H2, WNK3, CCL13, H4C4, ZBTB48, ZYG11A, PARP16, PALM, GPR183, SLC6A8, ABHD16B, CEACAM16, PRKACG, GP9, ZNF524, ST6GALNAC3, KRT6A, COA1,
FOLH1, LHX9, OR52E6, AICDA, P2RY2, TCAF1, HES5, JUN, TREM1, OR13C8, SPATS1, SLC24A3, C14orf93, HDHD5, TBC1D30, GPBP1, MRI1, CUX2, MZT2B, PAPLN, KPNA7, KDSR, EYA1, HSBP1, TNFRSF18,
ASH2L, MAPK1IP1L, FBXW9, SPIRE1, RMI2, FYB2, EID1, SLC12A4, CD70, PSPN, SRR, MTMR8, TMEM72, ANXA4, SLC36A2, LHCGR, TMC2, MICALL2, SPINK13, FLOT2, OR2T8, VIPR2, LRRC15, INTU, PGBD2,
PCP2, NCDN, ZSWIM3, RAB27A, ENTPD4, NDST1, SEC61A2, P2RY1, DBNDD2, APBA3, TNC, TM9SF2, ERCC5, EFEMP1, ACADS, MTA1, TNFRSF12A, CRB2, EIF4E3, TIFAB, ABLIM2, ACRV1, HIVEP3, RER1, NFIX,
FERMT3, TBC1D8, WNT10B, RETSAT, TOR4A, POMK, ANXA13, SLC25A52, RGR, ATP13A1, RGPD4, CLUL1, BCO2, TH, RETREG1, ZKSCAN5, ATL1, GMFB, RCVRN, ALX1, FLYWCH2, SYNPO2, RHOV, PRLHR, GRM3,
PSORS1C1, ZFP92, H3-3B, RHD, GABPB2, SIGLEC5, IFNLR1, TMSB4X, UGGT2, TRIM67, TKTL1, ZBTB32, LRRC30, SPAG5, TRAPPC6A, GAA, VTI1B, ALDH8A1, DACH2, ZG16, CLDN7, SNX1, TMEM235, NCOA3, WRNIP1,
OR2K2, CEPT1, HMGCL, SPACA9, SP3, RNF182, GATD3, TMEM14A, CYP1B1, STBD1, TRAF2, ADGRG3, TAS2R16, ZNF337, MACIR, OR4K14, MYH13, SULT1A1, RPL41, TPCN2, PANK4, HCAR3, ATP13A2, HINT1, TPH2,
CEP89, PNLIPRP1, SLC39A1, BICD1, RLIM, VPS4A, ZKSCAN3, DNASE1L2, NMUR2, HRG, LYRM9, TOPAZ1, IL21, PTPRN2, ZNF615, NUP58, SERPINI1, ENPP7, ALKBH6, GPR61, TRAPPC10, ITGA4, UNC5D, OR2V1, ING2,
TMEM74B, WFDC6, ABLIM1, THOP1, DISP1, NECAP1, ADK
